Organism: Homo sapiens
Source: miEAA, GO Annotations indirect mature

microRNAs (158):
hsa-miR-3689b-3p, hsa-miR-544b, hsa-miR-4495, hsa-miR-4638-5p, hsa-miR-766-3p, hsa-miR-3689a-3p, hsa-miR-4533, hsa-miR-4728-5p, hsa-miR-4704-3p, hsa-miR-1281, hsa-miR-507, hsa-miR-6741-3p, hsa-miR-6771-3p, hsa-miR-624-3p, hsa-miR-2276-3p, hsa-miR-3925-3p, hsa-miR-7157-3p, hsa-miR-6776-5p, hsa-miR-4743-3p, hsa-miR-208a-5p, hsa-miR-6883-5p, hsa-miR-6891-3p, hsa-miR-148b-3p, hsa-miR-4652-3p, hsa-miR-1825,
hsa-miR-424-5p, hsa-miR-6829-3p, hsa-miR-149-3p, hsa-miR-6072, hsa-miR-3913-5p, hsa-miR-6780a-5p, hsa-miR-7110-3p, hsa-miR-887-5p, hsa-miR-6499-3p, hsa-miR-4475, hsa-miR-6512-3p, hsa-miR-5193, hsa-miR-3148, hsa-miR-6728-3p, hsa-miR-6791-3p, hsa-miR-24-3p, hsa-miR-497-5p, hsa-miR-30c-1-3p, hsa-miR-4747-5p, hsa-miR-4428, hsa-miR-3675-3p, hsa-miR-548e-3p, hsa-miR-6513-5p, hsa-miR-508-5p, hsa-miR-7106-5p,
hsa-miR-3622a-3p, hsa-miR-3183, hsa-miR-335-5p, hsa-miR-661, hsa-miR-6742-3p, hsa-miR-545-5p, hsa-miR-152-3p, hsa-miR-1250-5p, hsa-miR-6870-3p, hsa-miR-6737-3p, hsa-miR-193b-3p, hsa-miR-6888-5p, hsa-miR-6779-5p, hsa-miR-153-5p, hsa-miR-450b-5p, hsa-miR-148a-3p, hsa-miR-136-3p, hsa-miR-30b-3p, hsa-miR-6797-5p, hsa-miR-548a-3p, hsa-miR-4662b, hsa-miR-155-5p, hsa-miR-550b-2-5p, hsa-miR-6894-5p, hsa-miR-16-5p,
hsa-miR-5196-5p, hsa-miR-4426, hsa-miR-135a-5p, hsa-miR-455-3p, hsa-miR-15b-5p, hsa-miR-6807-5p, hsa-miR-15a-5p, hsa-miR-450a-1-3p, hsa-miR-6818-5p, hsa-miR-4293, hsa-miR-7845-5p, hsa-miR-1304-3p, hsa-miR-1307-3p, hsa-miR-4307, hsa-miR-4647, hsa-miR-4668-5p, hsa-miR-6720-5p, hsa-miR-143-5p, hsa-miR-4768-3p, hsa-miR-6867-5p, hsa-miR-4723-3p, hsa-miR-6817-3p, hsa-miR-6799-5p, hsa-miR-6516-5p, hsa-miR-548c-3p,
hsa-miR-30c-2-3p, hsa-miR-4485-5p, hsa-miR-7703, hsa-miR-3974, hsa-miR-4684-5p, hsa-miR-147a, hsa-miR-6769b-3p, hsa-miR-574-5p, hsa-miR-3944-5p, hsa-miR-4316, hsa-miR-4677-3p, hsa-miR-658, hsa-miR-877-3p, hsa-miR-4793-3p, hsa-miR-6873-3p, hsa-miR-6792-3p, hsa-miR-129-5p, hsa-miR-6722-5p, hsa-miR-107, hsa-miR-6889-3p, hsa-miR-4679, hsa-miR-208b-5p, hsa-miR-552-3p, hsa-miR-25-5p, hsa-miR-557,
hsa-miR-6765-3p, hsa-miR-548az-3p, hsa-miR-92a-3p, hsa-miR-548f-3p, hsa-miR-135b-5p, hsa-miR-6890-3p, hsa-miR-1273h-5p, hsa-miR-1227-3p, hsa-miR-6838-5p, hsa-miR-3121-3p, hsa-miR-6788-5p, hsa-miR-4252, hsa-miR-6845-3p, hsa-miR-3122, hsa-miR-98-5p, hsa-miR-6849-3p, hsa-miR-548ar-3p, hsa-miR-1249-5p, hsa-miR-195-5p, hsa-miR-3622b-3p, hsa-miR-4433a-3p, hsa-miR-1294, hsa-miR-4455, hsa-miR-3689c, hsa-miR-103a-3p,
hsa-miR-4691-5p, hsa-miR-548e-5p, hsa-miR-6501-3p, hsa-miR-5008-3p, hsa-miR-3680-3p, hsa-miR-5582-3p, hsa-miR-9500, hsa-miR-6785-5p

microRNA set: protein polyglutamylation (GO:0018095)
